Organism: Pseudomonas putida KT2440
Source: iModulonDB, dataset precise321
Method: independent component analysis of an RNA expression compendium
Expression variance explained: 1.55%

Member genes:
- yjdM (PP_0686): conserved protein of unknown function [Inorganic ion transport and metabolism]
- PP_2220: C4-type zinc finger protein, DksA/TraR family [Signal transduction mechanisms]
- infA (PP_4007): Translation initiation factor IF-1 [Translation, ribosomal structure and biogenesis]
- PP_5204: conserved protein of unknown function

iModulon: InfA iModulon
Function: Translation
Category: Translation
